GO term: Golgi-associated vesicle
Species: Danio rerio
Database: Gene Ontology annotations
Description: Any vesicle associated with the Golgi complex and involved in mediating transport within the Golgi or between the Golgi and other parts of the cell.
Identifier: GO:0005798
Parent terms: is a cytoplasmic vesicle
Child terms with annotated genes: COPI-coated vesicle (6); trans-Golgi network transport vesicle (14); Golgi-associated vesicle membrane (16)
Aspect: cellular component
Evidence codes: IBA biological aspect of ancestor

Genes annotated directly (3):
- map6a (microtubule-associated protein 6a): is active in, IBA
- map6d1 (MAP6 domain containing 1): is active in, IBA
- map6b (microtubule-associated protein 6b): is active in, IBA

Further genes annotated to more specific terms (21):
copg2 copb1 spg21 slc18a3a ap1g2 tmed7 sppl2b cltb aftpha slc18a3b rab44 ap1m1 emc3 kdelr3 vma22 cltcb ap1s3a kdelr2a rab13 cltca cltcl1
